11-cis retinal binding
Xenopus laevis, Gene Ontology annotations

Binding to 11-cis retinal, an isomer of retinal that plays an important role in the visual process in most vertebrates. 11-cis retinal combines with opsin in the rods (scotopsin) to form rhodopsin or visual purple. Retinal is one of the three compounds that makes up vitamin A.

Identifier: GO:0005502
Synonyms: 11-cis retinaldehyde binding
Parent terms: is a retinal binding
Aspect: molecular function
Evidence codes: IEA electronic annotation; ISS sequence or structural similarity

Genes annotated directly (3):
- opn5.L (opsin 5 L homeolog): enables, IEA
- opn5.S (opsin 5 S homeolog): enables, IEA
- rho.2.L (rhodopsin, gene 2 L homeolog): enables, ISS
